Organism: Homo sapiens
Source: GenCC gene-disease validity submissions

Genes (1):
- NSF (N-ethylmaleimide sensitive factor, vesicle fusing ATPase): limited (autosomal dominant, Ambry Genetics); limited (autosomal dominant, Labcorp Genetics (formerly Invitae)) PMID:31675180; moderate (autosomal dominant, PanelApp Australia) PMID:31675180

Disease: developmental and epileptic encephalopathy 96
Identifier: MONDO:0023659
